Organism: Homo sapiens
Source: Enrichr library Rare Diseases AutoRIF Gene Lists
Set type: genes associated with a disease
Resource: https://amp.pharm.mssm.edu/geneshot/

Genes (101):
- LEP (leptin)
- IL6 (interleukin 6)
- FGF21 (fibroblast growth factor 21)
- SRI (sorcin)
- PCNA (proliferating cell nuclear antigen)
- C5 (complement C5)
- INSR (insulin receptor)
- AGPAT2 (1-acylglycerol-3-phosphate O-acyltransferase 2)
- HAL (histidine ammonia-lyase)
- AGL (amylo-alpha-1,6-glucosidase and 4-alpha-glucanotransferase)
- APOE (apolipoprotein E)
- BSCL2 (BSCL2 lipid droplet biogenesis associated, seipin)
- SLC2A4 (solute carrier family 2 member 4)
- BAD (BCL2 associated agonist of cell death)
- BID (BH3 interacting domain death agonist)
- CCR5 (C-C motif chemokine receptor 5)
- MTOR (mechanistic target of rapamycin kinase)
- CIDEC (cell death inducing DFFA like effector c)
- MSC (musculin)
- CAD (carbamoyl-phosphate synthetase 2, aspartate transcarbamylase, and dihydroorotase)
- CASP3 (caspase 3)
- CCL2 (C-C motif chemokine ligand 2)
- GHRH (growth hormone releasing hormone)
- CAVIN1 (caveolae associated protein 1)
- EBP (EBP cholestenol delta-isomerase)
- HARS1 (histidyl-tRNA synthetase 1)
- APOC3 (apolipoprotein C3)
- IGF1 (insulin like growth factor 1)
- CD4 (CD4 molecule)
- PGC (progastricsin)
- CD38 (CD38 molecule)
- RBP4 (retinol binding protein 4)
- ZMPSTE24 (zinc metallopeptidase STE24)
- BAX (BCL2 associated X, apoptosis regulator)
- IGFBP3 (insulin like growth factor binding protein 3)
- IRS1 (insulin receptor substrate 1)
- POLE (DNA polymerase epsilon, catalytic subunit)
- ITCH (itchy E3 ubiquitin protein ligase)
- C2 (complement C2)
- MAL (mal, T cell differentiation protein (MAL blood group))
- APOA1 (apolipoprotein A1)
- TREM2 (triggering receptor expressed on myeloid cells 2)
- BLM (BLM RecQ like helicase)
- IL18 (interleukin 18)
- EMD (emerin)
- KY (kyphoscoliosis peptidase)
- TG (thyroglobulin)
- HP (haptoglobin)
- CYP3A5 (cytochrome P450 family 3 subfamily A member 5)
- MOS (MOS proto-oncogene, serine/threonine kinase)
- CD68 (CD68 molecule)
- F2 (coagulation factor II, thrombin)
- LAT (linker for activation of T cells)
- LDLR (low density lipoprotein receptor)
- FBN1 (fibrillin 1)
- TAT (tyrosine aminotransferase)
- SHBG (sex hormone binding globulin)
- LMNB2 (lamin B2)
- SCD (stearoyl-CoA desaturase)
- WRN (WRN RecQ like helicase)
- CAPS2 (calcyphosine 2)
- RHO (rhodopsin)
- AKT2 (AKT serine/threonine kinase 2)
- UCP1 (uncoupling protein 1)
- IGF1R (insulin like growth factor 1 receptor)
- PPARG (peroxisome proliferator activated receptor gamma)
- MARCO (macrophage receptor with collagenous structure)
- CAPS (calcyphosine)
- PLIN1 (perilipin 1)
- HBA1 (hemoglobin subunit alpha 1)
- TNF (tumor necrosis factor)
- PNPLA2 (patatin like domain 2, triacylglycerol lipase)
- LPIN1 (lipin 1)
- HLA-B (major histocompatibility complex, class I, B)
- PALM (paralemmin)
- TLE5 (TLE family member 5, transcriptional modulator)
- APOB (apolipoprotein B)
- CAV1 (caveolin 1)
- TYROBP (transmembrane immune signaling adaptor TYROBP)
- TTPA (alpha tocopherol transfer protein)
- POMC (proopiomelanocortin)
- SRC (SRC proto-oncogene, non-receptor tyrosine kinase)
- PIK3R1 (phosphoinositide-3-kinase regulatory subunit 1)
- LPL (lipoprotein lipase)
- ADIPOQ (adiponectin, C1Q and collagen domain containing)
- CYP3A4 (cytochrome P450 family 3 subfamily A member 4)
- CD163 (CD163 molecule)
- CEBPA (CCAAT enhancer binding protein alpha)
- PSMB8 (proteasome 20S subunit beta 8)
- FAS (Fas cell surface death receptor)
- REG3A (regenerating family member 3 alpha)
- SREBF1 (sterol regulatory element binding transcription factor 1)
- CD36 (CD36 molecule (CD36 blood group))
- POLD1 (DNA polymerase delta 1, catalytic subunit)
- LMNA (lamin A/C)
- MEST (mesoderm specific transcript)
- FABP4 (fatty acid binding protein 4)
- CRP (C-reactive protein)
- C3 (complement C3)
- PPARGC1A (PPARG coactivator 1 alpha)
- LMNB1 (lamin B1)

Gene list: Lipodystrophy
